Organism: Homo sapiens
Source: ChEA3 tissue library, breast
Content: genes co-expressed with the factor in samples of this tissue

Co-expressed genes (300):
ZNF8, ZKSCAN3, RP11-169L17.3, OLA1P3, ZNF850, CACNG8, OR7D2, FGF13, ZNF383, SLC36A2, ATCAY, CA5A, CCR4, CRX, MTO1, ZNF431, RP11-308D16.2, HYKK, GADL1, SVOP, ZNF829, ZNF445, MCF2L2, CHST6, ZNF506,
HINFP, ZNF793, VWA5B1, CRYBB2P1, GALR1, DET1, TPH2, RP11-455G16.1, DPY19L2P2, SLC35E3, RP11-111M22.2, ALG11, SMIM31, SNX29P2, CYB5R5, MORN3, MED9, PLCXD1, RP11-2I17.1, KLRD1, RPH3A, CCDC125, PPP5D1P, SLC4A5, CSPG4P12,
ZNF665, RP11-10O17.1, TCF23, TOGARAM2, FBXO48, ABRAXAS1, DRAXIN, YWHAQP5, ZNF670-ZNF695, KIR3DX1, PATE4, LRRC2, HYAL4, P2RX7, SMG1P7, AGO3, EYS, OR7E94P, CCDC30, UNC80, ACOT11, CYP3A5, RPS6KA5, MYLK3, NMNAT1,
PCDHA4, ZNF483, WDR31, RILPL2, ZNF891, RP11-804M7.1, SLC26A8, ZFP14, FBXO24, SAG, KCNV1, DNAH9, TTC34, AC008072.1, ZNF345, RP11-74M13.4, CFAP69, SCN3B, TMEM236, ZNF470, ZNF549, GSG1, WTIP, DHODH, LRRC57,
ZNF519, RP11-307A17.2, C5AR2, ZNF674, BCO2, MAS1, ACBD7, SLFN12L, ZNF225, CFAP92, ASB3, DNAL1, C4orf36, NLRP8, HAP1, KCNB1, CACNB4, COX18, KCNJ5, C2orf81, BNIP3P28, ZNF766, AL023806.1, RP11-570L14.1, ZNF583,
RP11-58E21.1, GFRAL, NPFFR1, RSPH10B2, SCLY, CYSLTR1, B3GAT1, CFAP221, TMEM116, CREG2, RNF125, AICDA, C4BPB, RBM28, SEC14L6, ZNF382, TYW5, ZNF90P3, TCEANC2, SLC25A16, ZNF844, RP11-44D5.1, WDPCP, SLC9A4, OTUD6A,
BNIP3P37, SLC7A14, ZNF562, DAPK2, TMC2, CYB5R4, ORC4, AC156455.2, AP4S1, RP11-231P20.2, INO80C, ODF2L, SLC2A11, GLB1L3, KCTD19, ZNF774, NOS1, UNC13C, ZNF430, ZNF471, ZNF529, EFCAB11, RDH16, CRIPTO3, ZNF99,
STK33, CHRNA7, TRMT9B, SULT1B1, ZNF765, CCDC122, MRNIP, ZNF154, RAD51D, RP5-1000K24.2, ARL10, CATSPERG, TPRXL, TMEM212, LYRM7, IZUMO1, ZNF716, ZNF556, EPS15P1, ZNF347, HERC2P8, GLIPR1L2, DLEU1, TCAF2, HELB,
TPTE2P2, ATP10B, GPR82, CTD-2311M21.2, CDKL5, ADCY2, C2orf92, RP11-44F14.1, ASPA, MTRFR, IDO2, LILRA2, HERC2P5, FCAR, CLNK, KCNN3, SLC30A4, ATXN3, ZNF554, ONECUT3, ZNF321P, ZNF385C, CAPS2, CCL16, TSLIG3C,
AC083899.1, FAM153B, ARHGAP28, ZNF283, HSD17B2, SHISA9, TCEANC, CLN8, RP11-586D19.1, ATP6V0A2, METTL2B, ZNF713, KATNAL2, RP11-153M7.3, KIF6, ZNF667, LRMDA, PACRGL, PKD1L2, PEAK1, SLC6A20, ZNF70, CCDC180, CECR7, RASEF,
IGFL4, HLA-L, HTN1, AC016712.1, XPNPEP3, KPNA5, RP11-192H23.4, DACT3, AKAP6, CDH8, LRP2BP, SLC13A4, PIGP, KLHL33, ROCK1P1, C17orf75, VSIG1, ATP1A4, NOS2P3, CORIN, TMEM67, C8orf34, CHST12, ANKRD36BP2, SLC14A2,
CTCFL, NANOG, C2CD3, LRRC36, LYRM4, TCTN1, NME6, RAB42, ZNF320, PNLIPRP1, COL28A1, REDIC1, XKR9, GEMIN6, ZNF566, LDHAL6CP, ZNF221, ABHD1, GOLGA6L22, PARP15, LCTL, NQO2, INTU, MDGA1, ATP1B4

Transcription factor: ZNF568 (zinc finger protein 568)
